Organism: Bos taurus
Source: Gene Ontology annotations
Aspect: cellular component
Evidence codes: IEA electronic annotation

Genes annotated directly: located in, IEA (19):
SYNE2 EPPK1 PRKCE VIM TTC4 KRT14 S100A8 KRT80 KATNAL2 PADI6 KRT19 KRT84 DST KRT36 S100A9 NES DES ZBTB35 LYLDT1

Further genes annotated to more specific terms (106):
A0A3Q1MQC4 A0AAA9SVB1 A0AAA9TAI1 A0ABI0NYH5 BBLN BFSP1 BFSP2 CLDN11 CSNK1A1 DSP E1BIW5 EVPL F6RAZ8 F6RLW2 FBF1 GFAP GJA1 GPER1 INA JUP KRT1 KRT10 KRT12 KRT13 KRT17
KRT18 KRT2 KRT20 KRT23 KRT24 KRT25 KRT26 KRT27 KRT28 KRT3 KRT35 KRT37 KRT39 KRT4 KRT40 KRT42 KRT5 KRT7 KRT71 KRT72 KRT73 KRT74 KRT75 KRT76 KRT77
KRT78 KRT79 KRT8 KRT81 KRT82 KRT83 KRT85 KRT86 KRT89 KRT9 KRTAP10-8 KRTAP11-1 KRTAP12-2 KRTAP13-1 KRTAP13-2 KRTAP15-1 KRTAP16-1 KRTAP24-1 KRTAP27-1 KRTAP3-1 KRTAP3-3 KRTAP4-7 LMNB1 LMNTD2 LOC100138853
LOC100141108 LOC100294937 LOC100300014 LOC100336907 LOC100847371 LOC100848572 LOC112442669 LOC132343072 LOC132343073 LOC132343074 LOC507184 LOC515823 LOC617218 LOC783329 LOC783607 LOC785155 LOC787051 LOC787600 NARF NDEL1 NEFL NEFM PPL PRPH RAD51
SACK1H SYNC SYNM TCHP UPP2 VMAC

GO term: intermediate filament cytoskeleton
Cytoskeletal structure made from intermediate filaments, typically organized in the cytosol as an extended system that stretches from the nuclear envelope to the plasma membrane. Some intermediate filaments run parallel to the cell surface, while others traverse the cytosol; together they form an internal framework that helps support the shape and resilience of the cell.
Identifier: GO:0045111
Parent terms: is a cytoskeleton
Child terms with annotated genes: intermediate filament (113); neurofilament cytoskeleton (2); postsynaptic intermediate filament cytoskeleton (3); presynaptic intermediate filament cytoskeleton (2)
